Organism: Rattus norvegicus
Source: Gene Ontology annotations
Aspect: biological process
Evidence codes: IMP mutant phenotype; ISO sequence orthology

Genes annotated directly (5):
- Flt3lg (Fms related receptor tyrosine kinase 3 ligand): acts upstream of or within, ISO
- Pth (parathyroid hormone): acts upstream of or within, ISO
- Hspd1 (heat shock protein family D (Hsp60) member 1): involved in, IMP PMID:21854881
- Plk2 (polo-like kinase 2): involved in, ISO
- Lef1 (lymphoid enhancer binding factor 1): involved in, ISO

Further genes annotated to more specific terms (1):
Fgfr2

GO term: negative regulation of apoptotic process in bone marrow cell
Any process that stops, prevents, or reduces the frequency, rate or extent of the occurrence or rate of cell death by apoptotic process in the bone marrow.
Identifier: GO:0071866
Synonyms: down regulation of apoptosis in bone marrow; down-regulation of apoptosis in bone marrow; downregulation of apoptosis in bone marrow; negative regulation of apoptotic process in bone marrow; negative regulation of bone marrow cell apoptosis; negative regulation of bone marrow cell programmed cell death by apoptosis
Parent terms: is a negative regulation of apoptotic process; is a regulation of apoptotic process in bone marrow cell
Regulates: negatively regulates apoptotic process in bone marrow cell
Child terms with annotated genes: fibroblast growth factor receptor signaling pathway involved in negative regulation of apoptotic process in bone marrow cell (1)
